Transcription factor: SP2 (Sp2 transcription factor)
Species: Homo sapiens
Database: ChEA3 tissue library, pancreas
Content: genes co-expressed with the factor in samples of this tissue

Co-expressed genes (300):
NFATC2, CCND3, MAP2K3, YY1AP1, ZNF777, RBM33, TNIP2, PCIF1, ELF4, CCDC97, RELA, NUP214, ARHGAP17, RIPOR1, RBM38, CIZ1, WBP2, STX11, RASA3, ZNF319, CSK, CREBBP, SH3BP5, CCDC92, ELL,
GATAD2A, BRPF1, WWP2, CRTC2, MEF2D, UBAP2, STK10, MBD2, POM121, STAT5A, CYTH1, MT-ND1, MOB3A, RGS19, DEDD, MYD88, SETD1A, NRF1, FBXL14, SNAP29, RAPGEF1, IKBKGP1, C1orf162, ZNF142, PITPNM2,
PILRA, HK1, TGFB1, ZYX, PACS1, SETD1B, AC005086.3, RHOG, ARHGAP31, MED26, PRR5L, MAP3K3, CST7, LYN, IPCEF1, POM121C, FAM117A, R3HDM4, EPS15L1, PPM1M, AC093642.5, ZNF362, BCL2L2-PABPN1, SAP130, HNRNPM,
SSH2, MARF1, RP4-777O23.3, LPAR5, SF1, LRRFIP2, DIAPH1, HSPA12B, SART1, CMIP, ATXN7L1, RP11-274B21.1, DMTN, BRD4, GSK3A, MEF2C, FYB1, MTMR14, ARHGDIA, ARHGDIB, TLE4, ZNF592, FXYD5, PVRIG, RIN3,
BIN2, IRAK3, ARG1, PHF12, LCP2, PLEKHO2, BANP, TXK, NHERF2, GPSM3, LYL1, FGR, FNBP1, GFI1, FLI1, PLEK, AKIRIN2, BCL11B, PSMF1, PIK3CG, WIPF1, SCAF4, ANO2, GAB3, XXBAC-BCX360G3.2,
XXBAC-BPG554J19.2, PRKCQ, GPR146, GZMA, TNIP1, GMIP, MXD1, PRKCB, PPP6R1, GRK6, TICAM1, SCLT1, FCGR3A, GCSAM, CTSW, MEOX2, IRAG2, ESAM, TLN1, ABI3, SRCAP, TIPE2, CLIC2, FPR1, PTPN6,
PDK2, PRDM2, QRICH1, EHD1, RFTN1, NLRP3, STK4, GIMAP2, SF3A1, PRF1, CHRAC1, UCP2, PPP1R16B, FASLG, DOK3, FLACC1, FAM53B, TBX21, PIP4K2A, GVINP1, KLRF1, KLF3, TAF3, CYTIP, KLF2,
FN3K, TRAT1, NKG7, RELB, BTK, AQP9, GZMH, CD244, APOL3, RIOK3, ICAM3, IRF8, MTRNR2L2, TRAF3IP3, RBM14-RBM4, CYP2F2P, BANK1, GIMAP5, CCNK, TBC1D25, ARID1A, RMC1, WAS, CEACAM21, GIMAP6,
AC009950.1, MAX, ZNF574, LSP1, PATL1, AL078584.1, UBE2Q1, TYROBP, SKAP1, ARHGEF6, SLA, PYHIN1, IL2RB, FAM222B, CD86, CX3CR1, AKNA, CFP, ZNF628, GNLY, LTA, SIN3A, SEPTIN6, CALHM6, GMPR,
SLAMF6, SH2D3C, GIMAP8, RBP7, ARPC4-TTLL3, TM6SF1, SNX20, ARHGAP9, STK39, APBB1IP, ARRB1, CMTM2, GMEB2, FCRL6, CD160, MYL4, GNGT2, DAPP1, KLRB1, GIMAP7, ANP32B, THEM5, TASL, TAGAP, CHMP4B,
FERMT3, AIF1, SEMA4D, FCER1G, ERG, RAVER1, SASH3, NFE2, GAPT, RPRD2, EP300, FAM110A, DOK2, RGS10, TMEM71, RCSD1, CR1L, GIMAP4, FGFBP2, IL16, TRGV7, NCF4, FRMD3, C1orf115, SF3B2,
SAFB, IKZF1, HCK, ARHGAP21, TRGC2, ZEB1, ARHGAP25, STAP1, DOCK2, DISC1, EVI2B, CDC14A, MYO1G, GIMAP1, CMTM1, ZCCHC2, MIDEAS, HCLS1, GAS2L1, GZMB, KLF1, TFEC, RAB8A, P2RY10, TNFSF8
